LINC02360
Homo sapiens, Enrichr library lncHUB lncRNA Co-Expression

Set type: genes whose expression correlates most with the named gene across public RNA-seq samples
Resource: https://amp.pharm.mssm.edu/lnchub/

Genes (100):
ADGRD1 ADGRF3 AIF1L AKR1B1 AQP2 ARHGAP28 ARHGAP44 AVPR2 BCO2 BDKRB1 BICDL1 BNC1 C13orf46 C1R C1S C3 CALB2 CASR CCDC80 CD200 CD300LD CDH16 CDKL1 CDON CFB
CLCNKA CLDN15 CLDN19 COBLL1 CRIM1 CRLS1 CYFIP2 DEFB113 DEFB114 DISP1 EFEMP1 EGF ESRRB EXOC1L FAM153B FAS FLRT2 FRAS1 FXYD4 GALNT9 GAS1 GFPT2 HAS1 HOXD8 HSPA2
INMT-MINDY4 ISM2 ITLN1 ITLN2 KCNA4 KCNJ1 KCTD8 LRRN4 MAGEB18 MEDAG MRPS6 NPR1 NRG4 NTN4 OGN OLFML1 PDE1A PFKFB3 PLAAT5 PRG4 PROCR PRR35 PTGIS PTPRQ RAB40A
RANBP3L RSPO1 SEMA3B SERTM1 SIM1 SLC12A1 SLC14A2 SLC28A3 SLC39A8 SLC60A1 SLC6A12 SMTNL2 SULT1A3 SULT1A4 TBC1D2B TEK TM4SF1 TMEM72 TPR UMOD UPK3B USP2 WNT9B WWC2 ZFPM2
